Organism: Homo sapiens
Source: Harmonizome dataset CTD Gene-Chemical Interactions
Set type: chemical
Association: gene-chemical associations by manual literature curation
Measurement: association by literature curation

Genes (25):
FAS CYP2C8 CCL2 NOS2 CASP3 TNF ALOX5 LTC4S MPO RNASE3 ABCC2 CYSLTR1 MAPK1 ABCC1 PTGS2 CYSLTR2 CAT LTA4H IL12A IL5 GPR17 CXCL8 MAPK3 IL6 IL12B

Gene set: montelukast
An aliphatic sulfide that has formula C35H36ClNO3S. (Chemical Entities of Biological Interest Ontology, CHEBI_50730)
Link: http://ctdbase.org/detail.go?type=chem&acc=C093875
